Compound: PD148077
Species: Homo sapiens
Database: Probes & Drugs

Targets (9):
- GFER (growth factor, augmenter of liver regeneration): biochemical pActivity 4.09
- SMN1 (survival of motor neuron 1, telomeric): biochemical pActivity 4.9
- HTT (huntingtin): biochemical pActivity 4.75
- LMNA (lamin A/C): biochemical pActivity 4.65
- MAPT (microtubule associated protein tau): biochemical pActivity 4.72
- KMT2A (lysine methyltransferase 2A): biochemical pActivity 4.95
- NPC1 (NPC intracellular cholesterol transporter 1): biochemical pActivity 5.6
- MEN1 (menin 1): biochemical pActivity 4.95
- RAB9A (RAB9A, member RAS oncogene family): biochemical pActivity 5.9
